Therapeutic Target Database, patented-recorded target

Drugs by highest clinical status
Patented: PMID28350212-Compound-18 (inhibitor); PMID28350212-Compound-7 (inhibitor); PMID28350212-Compound-24 (inhibitor); PMID28350212-Compound-19 (inhibitor); PMID28350212-Compound-35 (inhibitor); PMID28350212-Compound-23 (inhibitor); PMID28350212-Compound-25 (inhibitor); PMID28350212-Compound-22 (inhibitor); PMID28350212-Compound-13 (inhibitor); PMID28350212-Compound-1 (inhibitor); PMID28350212-Compound-36 (inhibitor); PMID28350212-Compound-20 (inhibitor); PMID28350212-Compound-15 (inhibitor); Sulfonamide derivative 15 (inhibitor); PMID28350212-Compound-21 (inhibitor); PMID28350212-Compound-12 (inhibitor); PMID28350212-Compound-16 (inhibitor); PMID28350212-Compound-30 (inhibitor)

Function: The gamma-secretase complex plays a role in Notch and Wnt signaling cascades and regulation of downstream processes via its role in processing key regulatory proteins, and by regulating cytosolic CTNNB1 levels.
Synonyms: Anterior pharynx-defective 1
Gene: APH1A-APH1B
Target: Gamma-secretase subunit APH-1A/1B (APH-1)
